Organism: Homo sapiens
Source: SynGO expert annotations, shown on human orthologs

Genes annotated directly (3):
- ATG16L1 (autophagy related 16 like 1): (Cultured neurons, Genetic transformation, Confocal, Western blot, unlisted assay type) PMID 32210230
- ATG5 (autophagy related 5): (Cultured neurons, Genetic transformation, Confocal, Western blot, unlisted assay type) PMID 32210230
- TMEM230 (transmembrane protein 230): (Cultured neurons, Over-expression, Confocal) PMID 27270108

Further genes annotated to more specific terms (7):
- EXOC2 (exocyst complex component 2)
- FEZ1 (fasciculation and elongation protein zeta 1)
- KIF21A (kinesin family member 21A)
- KIF2A (kinesin family member 2A)
- NETO1 (neuropilin and tolloid like 1)
- RAB21 (RAB21, member RAS oncogene family)
- TERF2 (telomeric repeat binding factor 2)

Synaptic term: axonal transport
Identifier: GO:0098930
Parent terms: under axo-dendritic transport
Child terms with annotated genes: anterograde axonal transport (6); axonal transport of messenger ribonucleoprotein complex (1)
